Organism: Gallus gallus
Source: Gene Ontology annotations
Aspect: biological process
Evidence codes: IEA electronic annotation

Genes annotated directly (1):
- BMP2 (bone morphogenetic protein 2): involved in, IEA

GO term: positive regulation of extracellular matrix constituent secretion
Any process that increases the rate, frequency, or extent of the controlled release of molecules that form the extracellular matrix, including carbohydrates and glycoproteins by a cell or a group of cells.
Identifier: GO:0003331
Parent terms: is a regulation of extracellular matrix constituent secretion; is a positive regulation of extracellular matrix organization; is a positive regulation of secretion by cell
Regulates: positively regulates extracellular matrix constituent secretion
